# Sensory axonal neuropathy

Organism: Homo sapiens
Source: DisGeNET, all sources
Class: Finding

Score 0.1 to 0.3 (23):
DGUOK, FGF14, FXN, HINT1, HNRNPA1, HNRNPA2B1, NEFH, POLG, TK2, VCP, GAN, AIFM1, MFN2, CCT5, ATP13A2, PLD3, PLEKHG4, ATL3, TWNK, GJC2, PIEZO2, KLC2, PRICKLE1

UMLS: C1842587
